Organism: Danio rerio
Source: Alliance of Genome Resources disease annotations
Evidence codes: IEA electronic annotation; TAS traceable author statement

Associated genes (3):
- gp1bb (glycoprotein Ib platelet subunit beta): implicated via orthology, IEA based on GP1BB (Hsa); IEA based on GP1BB (Hsa), Gp1bb (Mmu)
- gp9 (glycoprotein IX platelet): implicated, TAS (sm17) PMID:34407604 | implicated via orthology, IEA based on GP9 (Hsa)
- vwf (von Willebrand factor): implicated via orthology, IEA based on VWF (Hsa)

Disease: Bernard-Soulier syndrome
A blood coagulation disease characterized by autosomal recessive inheritance of mucosal bleeding, purpuric skin bleeding, epistaxis, and menorrhagia with prolonged bleeding times, enlarged platelets and absence of platelet aggregation in response to von Willebrand factor that has material basis in mutation in the GP1BA gene, the GP1BB gene, or the GP9 gene which are subunits of the platelet membrane von Willebrand factor receptor complex, glycoprotein Ib. The forms of BSS caused by homozygous or compound heterozygous mutation in these genes are here referred to as types A1, B, and C, respectively.
Identifier: DOID:2217
Synonyms: BDPLT1; Bernard-Soulier thrombopathy; BSS; deficiency of platelet glycoprotein 1b; deficiency of platelet glycoprotein Ib; Giant Platelet Syndrome
Parent terms: is a autosomal recessive disease; is a blood platelet disease; is a syndrome; is a Inherited Blood Coagulation Disease
